Norovirus GII/Hu/JP/2007/GII.P15_GII.15/Sapporo/HK299 full_polyprotein 1..1698
Homo sapiens, Enrichr library Virus-Host PPI P-HIPSTer 2020

Set type: human proteins that interact, or are predicted to interact, with a virus or viral protein
Resource: http://phipster.org/

Genes (39):
CBX5, VHL, BRCA1, NPM1, YWHAG, HSP90AB1, YWHAH, TK1, FN1, CDK2, YWHAB, CSNK2A1, YWHAZ, VCP, VCAM1, STAT1, STAT3, TERF1, LILRB1, ELAVL1, CTNNB1, CD8A, EP300, SFN, YWHAE,
YWHAQ, TP53, SRC, BAG3, APP, HSP90AA1, ESR1, TERF2, GRB2, GSK3B, TRIB3, ATM, CUL1, TRAF2
